Organism: Xenopus tropicalis
Source: Alliance of Genome Resources disease annotations
Evidence codes: IEA electronic annotation

Associated genes (1):
- trappc9 (trafficking protein particle complex subunit 9): implicated via orthology, IEA based on TRAPPC9 (Hsa)

Disease: autosomal recessive intellectual developmental disorder 13
An autosomal recessive intellectual developmental disorder that has material basis in homozygous mutation in the TRAPPC9 gene on chromosome 8q24.
Identifier: DOID:0081098
Synonyms: intellectual disability, autosomal recessive 13; INTELLECTUAL DISABILITY-OBESITY-BRAIN MALFORMATIONS-FACIAL DYSMORPHISM SYNDROME; mental retardation, autosomal recessive 13; MRT13; TRAPPC9-RELATED CONDITION; TRAPPC9-RELATED DISORDERS
Parent terms: is a autosomal recessive intellectual developmental disorder
